# NONHSAG053219

Organism: Homo sapiens
Source: miEAA, NPInter mature

microRNAs (18):
hsa-miR-103a-2-5p, hsa-miR-142-3p, hsa-miR-143-3p, hsa-miR-146a-3p, hsa-miR-146b-5p, hsa-miR-15b-5p, hsa-miR-16-1-3p, hsa-miR-186-3p, hsa-miR-195-3p, hsa-miR-340-5p, hsa-miR-382-5p, hsa-miR-424-5p, hsa-miR-495-3p, hsa-miR-497-3p, hsa-miR-503-3p, hsa-miR-5590-3p, hsa-miR-5688, hsa-miR-7153-5p
